liver regeneration (GO:0097421)
Homo sapiens, miEAA, GO Annotations indirect mature

microRNAs (141):
- hsa-miR-6130
- hsa-miR-4477a
- hsa-miR-3167
- hsa-miR-34a-5p
- hsa-let-7a-5p
- hsa-miR-2467-3p
- hsa-miR-4632-5p
- hsa-miR-6736-3p
- hsa-miR-7843-5p
- hsa-let-7b-5p
- hsa-miR-660-3p
- hsa-miR-6876-5p
- hsa-miR-154-5p
- hsa-miR-21-5p
- hsa-miR-125a-3p
- hsa-miR-6720-3p
- hsa-miR-561-3p
- hsa-miR-6873-5p
- hsa-miR-106a-5p
- hsa-miR-3127-5p
- hsa-miR-514b-5p
- hsa-miR-3611
- hsa-miR-6127
- hsa-miR-8076
- hsa-miR-6778-3p
- hsa-miR-548t-5p
- hsa-miR-98-5p
- hsa-miR-663a
- hsa-miR-367-3p
- hsa-miR-193a-3p
- hsa-miR-1914-5p
- hsa-miR-6779-3p
- hsa-miR-4782-5p
- hsa-miR-22-5p
- hsa-miR-146a-5p
- hsa-miR-335-5p
- hsa-miR-423-5p
- hsa-miR-4436b-3p
- hsa-miR-6748-3p
- hsa-miR-92a-3p
- hsa-miR-760
- hsa-miR-24-3p
- hsa-miR-365a-3p
- hsa-miR-4254
- hsa-miR-4434
- hsa-miR-486-3p
- hsa-miR-382-3p
- hsa-miR-518f-5p
- hsa-miR-6839-5p
- hsa-miR-6836-3p
- hsa-miR-6878-5p
- hsa-miR-4516
- hsa-miR-4721
- hsa-miR-451a
- hsa-miR-124-3p
- hsa-miR-3613-3p
- hsa-let-7c-5p
- hsa-miR-371a-5p
- hsa-miR-6129
- hsa-miR-136-5p
- hsa-miR-9-5p
- hsa-miR-616-5p
- hsa-miR-876-5p
- hsa-miR-6734-5p
- hsa-miR-5703
- hsa-miR-3152-5p
- hsa-miR-4644
- hsa-miR-149-5p
- hsa-miR-3116
- hsa-miR-5699-3p
- hsa-miR-1290
- hsa-miR-523-5p
- hsa-miR-185-5p
- hsa-miR-183-5p
- hsa-miR-142-3p
- hsa-miR-518c-5p
- hsa-miR-6791-3p
- hsa-miR-4677-5p
- hsa-miR-4755-3p
- hsa-miR-5192
- hsa-miR-371b-5p
- hsa-miR-6879-5p
- hsa-miR-519a-5p
- hsa-miR-373-5p
- hsa-miR-6735-5p
- hsa-miR-107
- hsa-miR-372-5p
- hsa-miR-4777-5p
- hsa-miR-26a-5p
- hsa-miR-578
- hsa-miR-5706
- hsa-miR-3616-3p
- hsa-miR-129-1-3p
- hsa-miR-519c-5p
- hsa-miR-885-3p
- hsa-miR-518d-5p
- hsa-miR-146b-5p
- hsa-miR-32-5p
- hsa-miR-519b-5p
- hsa-miR-6829-3p
- hsa-miR-6760-5p
- hsa-miR-581
- hsa-miR-378j
- hsa-miR-2116-5p
- hsa-miR-520c-5p
- hsa-miR-548az-5p
- hsa-miR-137-3p
- hsa-miR-92b-3p
- hsa-miR-4476
- hsa-miR-4510
- hsa-miR-3184-5p
- hsa-let-7f-5p
- hsa-miR-4306
- hsa-miR-363-3p
- hsa-miR-4284
- hsa-miR-4255
- hsa-miR-6743-5p
- hsa-miR-518e-5p
- hsa-miR-25-3p
- hsa-miR-522-5p
- hsa-miR-1-3p
- hsa-miR-203a-3p
- hsa-miR-6133
- hsa-miR-4448
- hsa-miR-191-5p
- hsa-miR-155-5p
- hsa-miR-1226-5p
- hsa-miR-6834-5p
- hsa-miR-4688
- hsa-miR-421
- hsa-miR-513c-5p
- hsa-miR-223-3p
- hsa-miR-3918
- hsa-miR-548n
- hsa-miR-374a-5p
- hsa-miR-4421
- hsa-miR-7152-5p
- hsa-miR-374a-3p
- hsa-miR-4774-3p
- hsa-miR-526a-5p
- hsa-miR-4326
